Organism: Sus scrofa
Source: Gene Ontology annotations
Aspect: biological process
Evidence codes: IBA biological aspect of ancestor; IEA electronic annotation; ISS sequence or structural similarity

Genes annotated directly (10):
- CFD (complement factor D): involved in, ISS; IEA
- CTSH (cathepsin H): involved in, ISS; IBA; IEA
- CTSL (cathepsin L): involved in, IEA
- CTSV (cathepsin V): involved in, ISS
- F12 (coagulation factor XII): involved in, IBA; IEA
- F9 (coagulation factor IX): involved in, IBA; IEA; ISS
- FURIN (furin, paired basic amino acid cleaving enzyme): involved in, IEA
- GGT1 (gamma-glutamyltransferase 1): involved in, ISS
- MASP1 (MBL associated serine protease 1): involved in, IEA
- MMP14 (matrix metallopeptidase 14): involved in, IBA; IEA; ISS

Genes annotated directly: involved in, IBA (7):
C1R C1RL HGFAC HP KLK1 P00752 PRSS12

Further genes annotated to more specific terms (9):
- APOH (apolipoprotein H)
- F11 (coagulation factor XI)
- FGG (fibrinogen gamma chain)
- KLKB1 (kallikrein B1)
- PGK1 (phosphoglycerate kinase 1)
- PLAT (plasminogen activator, tissue type)
- PLAU (plasminogen activator, urokinase)
- PLAUR (plasminogen activator, urokinase receptor)
- TMPRSS9 (transmembrane serine protease 9)

GO term: zymogen activation
The proteolytic processing of an inactive enzyme to an active form.
Identifier: GO:0031638
Synonyms: zymogen activation by proteolytic cleavage
Parent terms: is a protein processing
Child terms with annotated genes: plasminogen activation (9)
